glycosylphosphatidylinositol phospholipase D activity (GO:0004621)
Homo sapiens, miEAA, GO Annotations indirect mature

microRNAs (1):
- hsa-miR-505-3p
